dicarboxylic aciduria
Mus musculus, Mouse Genome Informatics, Mammalian Phenotype annotations of single-gene genotypes

an increased concentration of dicarboxylic acid in the urine, occurring during increased mobilization or inhibited beta-oxidation of fatty acids, where a number of 3-hydroxydicarboxylic acids are excreted in urine

Identifier: MP:0030613
Parent terms: is a organic aciduria
Child terms with annotated genes: glutaricadicuria (2); hyperoxaluria (2); methylmalonic aciduria (1); ethylmalonic aciduria (1)

Genes whose perturbation gives this phenotype (2):
- Slc1a1 (solute carrier family 1 (neuronal/epithelial high affinity glutamate transporter, system Xag), member 1): Slc1a1<tm1Wst>/Slc1a1<tm1Wst> PMID:9233792
- Acadl (acyl-Coenzyme A dehydrogenase, long-chain): Acadl<tm1Uab>/Acadl<tm1Uab> PMID:11590124

Further genes annotated to more specific terms (6):
- Acads (acyl-Coenzyme A dehydrogenase, short chain)
- Grhpr (glyoxylate reductase/hydroxypyruvate reductase)
- Mmut (methylmalonyl-Coenzyme A mutase)
- Slc52a3 (solute carrier protein family 52, member 3)
- Gcdh (glutaryl-Coenzyme A dehydrogenase)
- Agxt (alanine-glyoxylate aminotransferase)
